Increased fibular diameter
Homo sapiens, Human Phenotype Ontology gene annotations

Increased width of the cross sectional diameter of the fibula.

Identifier: HP:0012107
Synonyms: Thick fibula; Thick fibulae; Wide calf bone; Wide fibula
Parent terms: is a Abnormal fibula morphology; is a Broad long bones

Genes with this phenotype in their diseases (3):
- INPPL1 (inositol polyphosphate phosphatase like 1): Schneckenbecken dysplasia (ORPHA:3144, very frequent)
- SLC35D1 (solute carrier family 35 member D1): Schneckenbecken dysplasia (ORPHA:3144, very frequent)
- GPC6 (glypican 6): autosomal recessive omodysplasia (OMIM:258315)
